Mal de Meleda
Homo sapiens, Orphanet rare diseases and associated genes

A rare diffuse palmoplantar keratoderma characterized by symmetric palmoplantar hyperkeratosis that progressively extends to the dorsal surfaces of hands and feet (transgrediens). The disease can be associated to hyperhidrosis, lichenoid plaques and perioral erythema.

Identifier: ORPHA:87503
Parent terms: is a Autosomal recessive isolated diffuse palmoplantar keratoderma

Associated genes (1):
- SLURP1 (secreted LY6/PLAUR domain containing 1): disease-causing germline mutation(s), PMID:12483299 PMID:20854438
